Organism: Homo sapiens
Source: Harmonizome dataset GeneSigDB Published Gene Signatures
Set type: PubMedID
Association: gene-PubMedID associations by PubMedID of publication reporting gene signature
Measurement: association by data aggregation

Genes (8):
- ISG20 (interferon stimulated exonuclease gene 20)
- IGF2 (insulin like growth factor 2)
- MMP1 (matrix metallopeptidase 1)
- SOX9 (SRY-box transcription factor 9)
- NFKB1 (nuclear factor kappa B subunit 1)
- STC1 (stanniocalcin 1)
- ATF3 (activating transcription factor 3)
- ITGA2 (integrin subunit alpha 2)

Gene list: 14508521-Table1
Study: PMID:14508521
Link: http://genesigdb.org/genesigdb/signaturedetail.jsp?signatureId=14508521-Table1
